Set: il6st
Organism: Homo sapiens
Source: Harmonizome dataset GeneRIF Biological Term Annotations
Set type: biological term
Association: gene-biological term associations from literature-supported statements describing functions of genes
Measurement: association by literature curation
interleukin 6 signal transducer. The protein encoded by this gene is a signal transducer shared by many cytokines, including interleukin 6 (IL6), ciliary neurotrophic factor (CNTF), leukemia inhibitory factor (LIF), and oncostatin M (OSM). This protein functions as a part of the cytokine receptor complex. The activation of this protein is dependent upon the binding of cytokines to their receptors. vIL6, a protein related to IL6 and encoded by the Kaposi sarcoma-associated herpesvirus, can bypass the interleukin 6 receptor (IL6R) and directly activate this protein. Knockout studies in mice suggest that this gene plays a critical role in regulating myocyte apoptosis. Alternatively spliced transcript variants have been described. A related pseudogene has been identified on chromosome 17. [provided by RefSeq, May 2014] (NCBI Entrez Gene Database, 3572)

Genes (4):
- STAT3 (signal transducer and activator of transcription 3)
- IL6R (interleukin 6 receptor)
- IL6ST (interleukin 6 cytokine family signal transducer)
- PRKCD (protein kinase C delta)
